Organism: Mus musculus
Source: Mouse Genome Informatics, Mammalian Phenotype annotations of single-gene genotypes

Genes whose perturbation gives this phenotype (43):
- Bmp7 (bone morphogenetic protein 7): Bmp7<Tg(BCL2)114Cro>/Bmp7<Tg(BCL2)114Cro> PMID:9013703
- Trappc6a (trafficking protein particle complex 6A): Trappc6a<mhyp>/Trappc6a<mhyp> PMID:16697553
- Pcare (photoreceptor cilium actin regulator): Pcare<tm1Kpal>/Pcare<tm1Kpal> PMID:25616964
- Arhgap25 (Rho GTPase activating protein 25): Arhgap25<tm1a(KOMP)Wtsi>/Arhgap25<tm1a(KOMP)Wtsi>
- Chm (CHM Rab escort protein): Chm<tm1.2Seab>/Chm<+> PMID:16410831; Chm<tm1.3Seab>/Chm<+> PMID:16410831
- Gpr143 (G protein-coupled receptor 143): Gpr143<tm1Inc>/Y PMID:11092754
- Hbs1l (Hbs1-like (S. cerevisiae)): Hbs1l<tm1a(KOMP)Wtsi>/Hbs1l<tm1a(KOMP)Wtsi> PMID:30707697
- Rho (rhodopsin): Rho<R3>/Rho<+> PMID:19741247; Rho<R3>/Rho<R3> PMID:19741247
- Rpe65 (retinal pigment epithelium 65): Rpe65<tvrm148>/Rpe65<tvrm148> PMID:21052544
- Ctnna1 (catenin alpha 1): Ctnna1<Tvrm5>/Ctnna1<Tvrm5> PMID:26691986; Ctnna1<Tvrm5>/Ctnna1<+> PMID:26691986
- Ndp (Norrie disease (pseudoglioma) (human)): Ndp<tm1Wbrg>/Y PMID:8789439
- Porcn (porcupine O-acyltransferase): Porcn<tm1.1Lcm>/Porcn<tm1.2Lcm> PMID:25451153; Porcn<tm1.2Lcm>/Porcn<tm1.2Lcm> PMID:25451153
- Csnk2a1 (casein kinase 2, alpha 1 polypeptide): Csnk2a1<tm1Dcs>/Csnk2a1<tm1Dcs> PMID:17954558
- Bloc1s4 (biogenesis of lysosomal organelles complex-1, subunit 4, cappuccino): Bloc1s4<cno>/Bloc1s4<cno> PMID:11110696
- Crx (cone-rod homeobox): Crx<tvrm65>/Crx<tvrm65> PMID:21052544
- Slc24a5 (solute carrier family 24, member 5): Slc24a5<tm1Lex>/Slc24a5<tm1Lex> PMID:18424845
- Fam151b (family with sequence similarity 151, member B): Fam151b<tm1b(EUCOMM)Hmgu>/Fam151b<tm1b(EUCOMM)Hmgu> PMID:31949211
- Crb1 (crumbs family member 1, photoreceptor morphogenesis associated): Crb1<rd8>/Crb1<rd8> PMID:30372741
- Serpinf1 (serine (or cysteine) peptidase inhibitor, clade F, member 1): Serpinf1<tm1Craw>/Serpinf1<tm1Craw> PMID:12740569
- Lca5 (Leber congenital amaurosis 5 (human)): Lca5<Gt(AG0283)Wtsi>/Lca5<Gt(AG0283)Wtsi> PMID:21606596
- Adamtsl4 (ADAMTS-like 4): Adamtsl4<tvrm267>/Adamtsl4<tvrm267> PMID:26405179
- Prom1 (prominin 1): Prom1<tm1Pec>/Prom1<tm1Pec> PMID:19228982
- Lmo7 (LIM domain only 7): Lmo7<tm1Tilg>/Lmo7<tm1Tilg> PMID:12761045
- Rab28 (RAB28, member RAS oncogene family): Rab28<tm1d(EUCOMM)Hmgu>/Rab28<tm1d(EUCOMM)Hmgu> PMID:30228185; Rab28<tm1d(EUCOMM)Wtsi>/Rab28<tm1d(EUCOMM)Wtsi> PMID:30228185
- Kitl (kit ligand): Kitl<Sl-22J>/Kitl<+>
- Rpgr (retinitis pigmentosa GTPase regulator): Rpgr<Rd9>/Rpgr<Rd9> PMID:22563472; Rpgr<Rd9>/Y PMID:22563472
- Mitf (melanogenesis associated transcription factor): Mitf<Mi>/Mitf<Mi> PMID:4963367; Mitf<mi-enu122>/Mitf<+> PMID:9501313; Mitf<mi-vit>/Mitf<mi-vit> PMID:8631625; 4 more
- Med1 (mediator complex subunit 1): Med1<tm1Jkr>/Med1<tm1Jkr> PMID:11724781
- Mertk (MER proto-oncogene tyrosine kinase): Mertk<nmf12>/Mertk<nmf12> PMID:21436282
- Pdgfc (platelet-derived growth factor, C polypeptide): Pdgfc<Gt(OST91573)Lex>/Pdgfc<Gt(OST91573)Lex>
- Lyst (lysosomal trafficking regulator): Lyst<bg-slt>/Lyst<bg-slt> PMID:13943454
- Prkcq (protein kinase C, theta): Prkcq<rpea1>/Prkcq<rpea1> PMID:26978024
- Hps3 (HPS3, biogenesis of lysosomal organelles complex 2 subunit 1): Hps3<coa>/Hps3<coa> PMID:11707070
- Pax2 (paired box 2): Pax2<tm1Pgr>/Pax2<tm1Pgr> PMID:8951055; Pax2<tm1Mbu>/Pax2<tm1Mbu> PMID:10934015; Pax2<tm1Mbu>/Pax2<tm2(Pax5)Mbu> PMID:10934015
- Dct (dopachrome tautomerase): Dct<em3Jkn>/Dct<em3Jkn> PMID:33100333
- Nphp4 (nephronophthisis 4 (juvenile) homolog (human)): Nphp4<nmf192>/Nphp4<nmf192> PMID:21078623
- Saxo6 (stabilizer of axonemal microtubules 6): Mdm1<m1J>/Mdm1<m1J> PMID:18805803
- Rgsc1755: Rgsc1755/Rgsc1755<+>
- Dcc (DCC netrin 1 receptor): Dcc<tm1Wbg>/Dcc<tm1Wbg> PMID:9331350
- Vldlr (very low density lipoprotein receptor): Vldlr<m1Btlr>/Vldlr<m1Btlr> PMID:21757581
- Slc9a8 (solute carrier family 9 (sodium/hydrogen exchanger), member 8): Slc9a8<tm1a(KOMP)Wtsi>/Slc9a8<tm1a(KOMP)Wtsi>
- Vsx2 (visual system homeobox 2): Vsx2<tm1.1Itl>/Vsx2<tm1.1Itl> PMID:23028343; Vsx2<tm1.1Eml>/Vsx2<tm1.1Eml> PMID:23028343; Vsx2<or-J>/Vsx2<or-J> PMID:23028343
- Ctns (cystinosis, nephropathic): Ctns<tm1Antc>/Ctns<tm1Antc> PMID:12370309

Further genes annotated to more specific terms (5):
Pmel Kxd1 Stra6 Bace2 Tpcn2

Phenotype: abnormal retina pigmentation
anomalous coloring of the thin layer of neural tissue lining the back of the eyeball which contains visual receptors
Identifier: MP:0005103
Synonyms: abnormal retinal pigmentation
Parent terms: is a abnormal retina pigment epithelium morphology
Child terms with annotated genes: abnormal retina melanocyte morphology (6)
